Organism: Caenorhabditis elegans
Source: Alliance of Genome Resources disease annotations
Evidence codes: IEA electronic annotation

Associated genes (1):
- T01G1.4 (Alkyl transferase): implicated via orthology, IEA based on DHDDS (Hsa)

Disease: developmental delay and seizures with or without movement abnormalities
A syndromic intellectual disability characterized by global developmental delay, variable intellectual disability, and early-onset seizures with a myoclonic component that has material basis in heterozygous mutation in the DHDDS gene on chromosome 1p36.
Identifier: DOID:0080473
Synonyms: DEDSM
Parent terms: is a autosomal dominant disease; is a syndromic intellectual disability; is a epilepsy
